Organism: Homo sapiens
Source: Harmonizome dataset DisGeNET Gene-Disease Associations
Set type: disease
Association: gene-disease associations curated from genetic association studies
Measurement: genetic association by data aggregation from genome-wide association and other genetic association studies

Genes (13):
- AP2A1 (adaptor related protein complex 2 subunit alpha 1)
- CYP17A1 (cytochrome P450 family 17 subfamily A member 1)
- FOLH1 (folate hydrolase 1)
- HIF1A (hypoxia inducible factor 1 subunit alpha)
- MET (MET proto-oncogene, receptor tyrosine kinase)
- MGMT (O-6-methylguanine-DNA methyltransferase)
- POU5F1 (POU class 5 homeobox 1)
- PROM1 (prominin 1)
- SMUG1 (single-strand-selective monofunctional uracil-DNA glycosylase 1)
- TFAP2A (transcription factor AP-2 alpha)
- TP53 (tumor protein p53)
- VEGFA (vascular endothelial growth factor A)
- VWF (von Willebrand factor)

Set: Recurrent Glioma
Link: https://www.disgenet.org/browser/0/1/0/C4331229
